WRKY42 binding targets
Arabidopsis thaliana, Plant Cistrome DAP-seq (O'Malley et al. 2016)

Family: WRKY
Product: WRKY family transcription factor
GEO sample: GSM1925713
Assay: DAP-seq on PCR-amplified, unmethylated leaf genomic DNA
Peaks: 481
Target rule: peak summit from 1,000 bp upstream to 200 bp downstream of the gene start

Genes with a peak near their start (164):
2A6, ABCB17, ACLA-1, AGP11, AGP6, AHP5, ALG10, AT1G02360, AT1G07175, AT1G10180, AT1G12211, AT1G14688, AT1G17640, AT1G19240, AT1G19380, AT1G22550, AT1G23510, AT1G27695, AT1G30020, AT1G30780, AT1G49032, AT1G51370, AT1G51645, AT1G51790, AT1G51805,
AT1G51860, AT1G52200, AT1G52900, AT1G59910, AT1G65486, AT1G67635, AT1G70420, AT1G72060, AT1G72290, AT1G75163, AT1G76070, AT1G77290, AT2G01010, AT2G01020, AT2G01021, AT2G01023, AT2G04740, AT2G07687, AT2G08986, AT2G14878, AT2G16530, AT2G16586, AT2G33780, AT2G34930, AT2G36440,
AT2G37975, AT2G39980, AT2G40010, AT2G40020, AT2G40113, AT2G40700, AT2G42060, AT3G04721, AT3G09030, AT3G13500, AT3G27150, AT3G41979, AT3G48237, AT3G48240, AT3G57700, AT4G00005, AT4G02210, AT4G03460, AT4G03965, AT4G13110, AT4G16195, AT4G20100, AT4G20770, AT4G20920, AT4G20930,
AT4G23460, AT4G24290, AT4G33820, AT5G01130, AT5G01350, AT5G01670, AT5G10340, AT5G11970, AT5G14210, AT5G25440, AT5G25450, AT5G36925, AT5G37240, AT5G38270, AT5G39020, AT5G39770, AT5G44065, AT5G44090, AT5G44920, AT5G45240, AT5G51730, AT5G55600, AT5G55610, AT5G57230, AT5G59540,
AT5G59990, AT5G63168, AT5G67410, AT5G67411, ATB' GAMMA, ATL15, ATMND1, ATSAC1B, AUG1, BPEp, CAD1, Cand6, CARA, CRK10, CYCB2;4, CYP76C7, CYP78A8, DABB1, DIN2, DUR3, EER4, ELF5A-3, emb2746, EMB3123, ERO1,
ESP, FCLY, FDM1, FRS4, FRU, GA2OX4, GH9B17, GLR3.3, GSA1, ILR2, LDOX, LHT7, LOL2, LYM2, MEK1, MMD1, MVD1, NDL2, NRPB3, NTMC2T4, OVA5, PGR5-LIKE A, PMEI1, POLA2, PPI2,
PR4, PSK6, PUB12, RFI2, RLP2, SNAP33, SOG1, TOP3A, TT2, UBP11, UPS1, VSR5, VSR6, WAKL2
